# decreased mitochondrial fission

Organism: Mus musculus
Source: Mouse Genome Informatics, Mammalian Phenotype annotations of single-gene genotypes

reduction in the expansion rate of the cellular organelles responsible for energy production by division

Genes whose perturbation gives this phenotype (2):
- Tmem135 (transmembrane protein 135): Tmem135<fun025>/Tmem135<fun025> PMID:27863209
- Ucp2 (uncoupling protein 2 (mitochondrial, proton carrier)): Ucp2<tm1Lowl>/Ucp2<tm1Lowl> PMID:15634780

Identifier: MP:0006039
Synonyms: decreased mitochondrial proliferation; reduced mitochondrial fission; reduced mitochondrial proliferation
Parent terms: is a abnormal mitochondrial fission
